normal 20S rRNA precursor level
Schizosaccharomyces pombe, PomBase single-locus phenotype annotations

A cell phenotype observed in the vegetative growth phase of the life cycle in which the amount of 20S ribosomal RNA precursor measured in a cell is normal (i.e. indistinguishable from wild type).

Identifier: FYPO:0003400
Synonyms: normal 20S rRNA precursor level during vegetative growth; normal 20S rRNA precursor transcript level
Parent terms: is a normal rRNA or precursor level

Genes whose perturbation gives this phenotype (1):
- hmo1 (upstream binding transcription factor, RNA polymerase I specific, Hmo1): hmo1delta (deletion, transcript expression level) PMID:24021628
